Organism: Mus musculus
Source: Mouse Genome Informatics, Mammalian Phenotype annotations of single-gene genotypes

Genes whose perturbation gives this phenotype (16):
- Adam7 (a disintegrin and metallopeptidase domain 7): Adam7<tm1Tigm>/Adam7<tm1Tigm> PMID:26246218
- Brd4 (bromodomain containing 4): Brd4<Gt(pGT1.8TM)ST132Nimr>/Brd4<+> PMID:11997514
- Cyp11a1 (cytochrome P450, family 11, subfamily a, polypeptide 1): Cyp11a1<tm1Bcc>/Cyp11a1<tm1Bcc> PMID:12145347
- Ephb6 (Eph receptor B6): Ephb6/Trpv6<tm1.1Mfre>/Ephb6/Trpv6<tm1.1Mfre> PMID:21540454
- Esr1 (estrogen receptor 1 (alpha)): Esr1<tm1Ksk>/Esr1<tm1Ksk> PMID:10670526
- Fshr (follicle stimulating hormone receptor): Fshr<tm1Saco>/Fshr<tm1Saco> PMID:15973687
- Gt(ROSA)26Sor (gene trap ROSA 26, Philippe Soriano): Gt(ROSA)26Sor<tm1.1(Loxl2)Acan>/Gt(ROSA)26Sor<tm1.1(Loxl2)Acan> PMID:25759215
- Inhba (inhibin beta-A): Inhba<tm1Zuk>/Inhba<tm1Zuk> PMID:17592132
- Lgr4 (leucine-rich repeat-containing G protein-coupled receptor 4): Lgr4<Gt(pGT0TMpfs)1Wcs>/Lgr4<Gt(pGT0TMpfs)1Wcs> PMID:16406039
- Lhcgr (luteinizing hormone/choriogonadotropin receptor): Lhcgr<tm1Zmlei>/Lhcgr<tm1Zmlei> PMID:12604639
- Manba (mannosidase, beta A, lysosomal): Manba<tm1Khf>/Manba<tm1Khf> PMID:16377659
- Pax8 (paired box 8): Pax8<tm1Pgr>/Pax8<tm1Pgr> PMID:17210747
- Pdgfa (platelet derived growth factor, alpha): Pdgfa<tm1Cbet>/Pdgfa<tm1Cbet> PMID:14522834
- Ros1 (Ros1 proto-oncogene, receptor tyrosine kinase): Ros1<tm1Cbm>/Ros1<tm1Cbm> PMID:8675006; Ros1<tm2Cbm>/Ros1<tm2Cbm> PMID:8675006; Ros1<tm1.1Char>/Ros1<tm1.1Char> PMID:24971615
- Serpina5 (serine (or cysteine) peptidase inhibitor, clade A, member 5): Serpina5<tm1Gei>/Serpina5<tm1Gei> PMID:11120760
- Trpv6 (transient receptor potential cation channel, subfamily V, member 6): Ephb6/Trpv6<tm1.1Mfre>/Ephb6/Trpv6<tm1.1Mfre> PMID:21540454

Further genes annotated to more specific terms (2):
- Bmp8a (bone morphogenetic protein 8a)
- Mfge8 (milk fat globule EGF and factor V/VIII domain containing)

Phenotype: abnormal epididymis epithelium morphology
any structural anomaly of the layer of secretory cells which lines the epididymis
Identifier: MP:0004933
Parent terms: is a abnormal epididymis morphology
Child terms with annotated genes: epididymis epithelium degeneration (2)
